# protein folding chaperone complex

Organism: Drosophila melanogaster
Source: Gene Ontology annotations
Aspect: cellular component
Evidence codes: IBA biological aspect of ancestor; IDA direct assay; IEA electronic annotation; ISS sequence or structural similarity

A protein complex required for the non-covalent folding or unfolding, maturation, stabilization or assembly or disassembly of macromolecular structures. Usually active during or immediately after completion of translation. Many chaperone complexes contain heat shock proteins.

Genes annotated directly (7):
- CG11999 (uncharacterized protein): part of, ISS
- CG17593 (uncharacterized protein): part of, IBA
- Cyp40 (Cyclophilin 40): part of, IDA PMID:33176138
- Hsp83 (Heat shock protein 83): part of, IDA PMID:33176138; IEA
- Nrd1 (Nardilysin): part of, IDA PMID:28017472
- PSMG1 (Proteasome assembly chaperone 1): part of, IBA
- Spag1 (Spag1 axonemal dynein assembly factor): part of, ISS

Further genes annotated to more specific terms (9):
- CCT8 (Chaperonin containing TCP1 subunit 8)
- CCT6 (Chaperonin containing TCP1 subunit 6)
- CCT7 (Chaperonin containing TCP1 subunit 7)
- Cdc37 (Cell division cycle 37)
- CCT1 (Chaperonin containing TCP1 subunit 1)
- CCT5 (Chaperonin containing TCP1 subunit 5)
- CCT4 (Chaperonin containing TCP1 subunit 4)
- CCT3 (Chaperonin containing TCP1 subunit 3)
- CCT2 (Chaperonin containing TCP1 subunit 2)

Identifier: GO:0101031
Parent terms: is a intracellular protein-containing complex
Child terms with annotated genes: chaperonin-containing T-complex (8); HSP90-CDC37 chaperone complex (1)
